# Senior-Loken syndrome 7

Organism: Danio rerio
Source: Alliance of Genome Resources disease annotations
Evidence codes: IEA electronic annotation

A Senior-Loken syndrome that has material basis in homozygous or compound heterozygous mutation in the SDCCAG8 gene on chromosome 1q43.

Associated genes (1):
- sdccag8 (SHH signaling and ciliogenesis regulator sdccag8): implicated via orthology, IEA based on SDCCAG8 (Hsa)

Identifier: DOID:0061281
Synonyms: SLSN7
Parent terms: is a Senior-Loken syndrome; is a retinal degeneration
